GOBP_SARCOPLASMIC_RETICULUM_CALCIUM_ION_TRANSPORT
Mus musculus, MSigDB 2026.2.Mm, GO biological process

sarcoplasmic reticulum calcium ion transport

Exact source: GO:0070296

Members (39):
Cacng1 Calm3 Trdn Camk2d Ryr2 Nol3 Cacna1c Gsto1 Casq1 Ccr5 Dmd Sri Calm2 Dhrs7c Tmem38a Strit1 Casq2 Calml3 Chd7 Gstm7 Pde4d Akap6 Ryr3 Fkbp1b Calm1
Atp2a1 Mrln Atp2a2 Ryr1 Ccl3 Hrc Zmpste24 Tmem38b Pln Slc8a1 Ank2 Mettl21c Fkbp1a Sln
